Transcription factor: ZNF304 (zinc finger protein 304)
Species: Homo sapiens
Database: ChEA3 tissue library, upper GI
Content: genes co-expressed with the factor in samples of this tissue

Co-expressed genes (300):
RP5-867C24.1, OMD, KRT8P15, CTD-2375G15.1, RP11-192C21.1, METTL15P3, CH507-152C13.4, RPL31P7, RP11-77G22.2, SPDYE4, RPL7AP15, GOLGA8UP, EIF5A2P1, THAP5P1, CDH12P2, ZFRP1, AK4P1, RP11-319C21.1, CNN2P9, AL356053.1, ERVMER34-1, AC011043.2, AC011841.1, IGSF5, MAGEE2,
AKR1E2, PLA2G2A, AADACL3, RP11-331F4.4, RP11-674I16.2, CTD-2083E4.5, RPL23AP15, PCDHB6, RP1-96H9.5, AC007325.1, RPS17P2, CD72, NPFF, CLUHP3, RPSAP14, RP11-747H12.5, RFTN1P1, MTHFD1L, KIRREL2, TUBGCP3, FOXJ3, GGT8P, RNF4, ST13P10, GAPDHP72,
MALRD1, AC007283.4, MADCAM1, NPM1P27, RPL23P11, TLK2P1, RP11-983G14.3, RPS8P10, ZNF614, BLOC1S5, RP11-79D8.2, MTMR14, GPAT2, ATXN7L2, ULK2, CTD-2186M15.1, NKX2-3, ZKSCAN8P1, RPS27P20, RPL32P33, RPLP2P1, IZUMO2, MFAP3, RP5-1118D24.2, AC023491.2,
RPL7P49, LRFN3, PTMAP5, RP11-692N5.2, RP11-388B24.4, CTB-52I2.4, RP11-321N4.5, NEURL4, CCNQ, RPL22P22, AC016700.6, UHRF2, TAS2R18P, HERC5, RP6-218J18.2, RPS27AP3, BET1L, TMPRSS12, MAGEA10, RPL23AP96, RPL35AP19, IFNAR2, RPL39L, ZNF689, ZNF318,
CNPPD1, EIF4BP7, HPSE2, ZNF594, THAP5, AOC4P, RPSAP69, TMEM135, RPL5P29, RP11-95P9.1, ZUP1, RHOBTB2, MOB2, RPL35AP31, DCHS1, ITPRIP, TRMT5, RP11-538P18.1, AMPD2, C11orf68, POM121L7P, DCUN1D2, NCAPD3, RP11-179H18.5, DDX19B,
RPL5P24, ZNF655, TM9SF1, ANKFN1, ZBTB34, AC097713.5, ZNF554, HLA-H, ASB6, RANBP10, UAP1, CBFB, PDCL, CNDP2, RPL23P10, RPLP1P6, RLF, RPSAP21, GAL3ST1, PKD1P6, EEF1B2P3, MGAT2, RP11-296A18.5, TPTE2P5, PCDHB13,
SVIL2P, PYGO1, PRKAG2, ERCC5, MRGPRX3, SDR16C6P, SPIN3, RP11-571F15.3, TSPAN9, GPER1, PON3, NAA60, PRICKLE2, AIRE, TMEM68, USP29, CX3CL1, ANP32BP1, FAM86C1P, PLG, PARP8, CLUL1, SMOC2, TM9SF4, ENDOG,
FAM24B, WRAP53, ZNF773, RP11-167N24.3, RPL12P8, AMMECR1L, FKBP4, EMILIN3, GINS1, RP11-324J13.1, RP11-330L19.1, RNF166, CDC14B, SENP6, RALGAPA1, SSRP1, ZSCAN29, RPLP0P6, TNIP2, SINHCAFP1, RP11-353H3.1, NAP1L1P1, PIGBOS1, AP000866.1, MAP6D1,
PRKAR1B, RP11-248J23.5, KAT6B, ANKAR, PIK3IP1, SP3, SAMD4B, CREB3, AC079834.1, PRDM11, RP11-111K18.1, TRIM26, H3P36, SHOC2, TNNI3K, TCF19, PDZRN3, MAN2A2, RP11-408P14.1, GTF2H3, STK33P1, NAF1, SDF2, NACA2, AFAP1L2,
C1orf162, CACNA1D, MLYCD, AAMP, ZNF845, KDM8, CBLL1, CFL1P1, API5, AZIN2, AB019441.29, POLR2H, EPS15L1, EXOSC10, FGFRL1, ZNF408, RP11-449H3.1, TNK1, SELENON, IQSEC2, RP11-288G3.3, RPS2P46, ANKRD40, SUN1, FCRL3,
DLGAP4, MAK16, GGTLC2, DIPK1B, LBX2, VARS1, YAP1, ZNF747, PPIL2, DLG4, SPNS1, JMJD8, RBM10, DGAT2, AC087650.1, FAM90A2P, BPNT2, NTRK1, SIN3B, ZFYVE9, CDC73, GK, ARHGAP42P5, ATP8B5P, EEF1G,
ITGAV, TAF1B, RPS7P11, GGA3, ST7L, NUP160, RAB32, ZNF883, AGPAT1, HSPE1-MOB4, SGMS2, P3H3, RPL23AP32, NDUFV2P1, R3HCC1L, PLAAT4, TGOLN2, TAB3, RPS27AP2, CLTC, SERPING1, WDCP, MGAT5B, HEATR3, HYAL2
